triglyceride amount
Rattus norvegicus, Rat Genome Database Vertebrate Trait annotations

The proportion, quantity, or volume in a body tissue or fluid of this molecule, glycerol esterified at each of its three hydroxyl groups by a fatty acid; triglyceride is an important molecule for storage of fatty acids in adipose tissue.

Identifier: VT:0000187
Synonyms: triacylglycerol level; triglyceride level
Parent terms: is a lipid amount
Evidence codes: IDA direct assay

Genes annotated directly (1):
- Nr4a1 (nuclear receptor subfamily 4, group A, member 1): IDA PMID:24722447
